Organism: Homo sapiens
Source: Enrichr library Rare Diseases GeneRIF ARCHS4 Predictions
Set type: genes associated with a disease
Resource: https://www.ncbi.nlm.nih.gov/gene/about-generif

Genes (200):
LAP3, CTSD, LILRB2, MGAT1, NPC2, ADGRE2, IKBKG, RIPK1, ITGAX, NCF2, CD274, LCP2, SIGLEC9, IRAK2, CXCL16, OAZ1, TCIRG1, AIF1, DRAM1, IFNGR2, LAMP1, CD4, FURIN, MAN2B1, ACP5,
ACSL1, TRAF1, STXBP2, MAP2K3, ADORA2A, IER3, LHFPL2, NUCB1, SLC15A3, TNFAIP8, LILRB5, CD14, TFEC, BCL3, MSC, PPIF, TYMP, PLEK, STOM, TSPAN4, CCR5, SLC2A6, NINJ1, IFI30, SQOR,
VASP, TGFB1, PSTPIP2, FLVCR2, CTSZ, CLCF1, HELZ2, EMILIN2, LITAF, FCER1G, GRAMD1A, TNFRSF1B, CXCL3, EHD1, IL10, PIM3, FTH1, C1QA, PRKCD, PSAP, CTSA, TSPAN33, NFKB2, CEBPB, KCNN4,
IFI35, RAB5C, TLR2, TSPO, IL27, STAB1, NFKB1, GM2A, CTSB, LYN, SRC, PLEKHO1, C3AR1, IL1B, DPP7, FOLR2, RELB, SLAMF7, CAPG, RHOG, HEXB, ICAM1, GRN, ARPC4, CASP5,
ACP2, IL1RN, PIK3AP1, TRIM25, C5AR1, HCK, OGFR, ARPC1B, CSF1R, NFKBIE, SIGLEC1, RNH1, PFKFB3, MYO9B, MMP19, GGTA1P, CD86, SPHK1, PLEKHO2, GPR84, MOB3C, ARHGAP31, FTL, CCRL2, CD68,
TMBIM1, RAB20, CYBA, SLC49A3, TOM1, C1QC, AMPD3, LILRB4, SOD2, LGALS9, TYROBP, RNF19B, TPP1, JMJD8, NPL, TNIP1, TICAM1, AP5B1, PLA2G7, RNASE1, MMP9, NR1H3, SIRPA, FCGRT, CD163,
LACTB, MAPKAPK2, LY96, PLAUR, IRF5, NIPAL4, LGMN, UNC93B1, SBNO2, STAT5A, BEST1, CD40, FOSL2, RAB7B, IL15RA, PARP12, ZC3H12A, TNFAIP2, AOAH, SLC38A10, KMO, TMEM127, NAGLU, ELF4, GRINA,
CREG1, CCR1, PIK3R5, PTPN1, PILRA, OASL, LAPTM5, CTSL, RILP, LILRB1, GBP2, SLC43A2, MCRIP2, SPI1, TNF, STX11, VAV1, FERMT3, DHX58, SOCS3, METRNL, OSCAR, CD84, GPX1, ABCD1

Gene set: PROSTAGLANDIN-ENDOPEROXIDE SYNTHASE DEFICIENCY
